Diabetes Insipidus
Homo sapiens, Harmonizome dataset CTD Gene-Disease Associations

Link: http://ctdbase.org/detail.go?type=disease&acc=MESH:D003919
Set type: disease
Association: gene-disease associations by manual literature curation
Measurement: association by literature curation

Genes (22):
- POMC (proopiomelanocortin)
- AVP (arginine vasopressin)
- FOS (Fos proto-oncogene, AP-1 transcription factor subunit)
- CASP3 (caspase 3)
- ATP1A1 (ATPase Na+/K+ transporting subunit alpha 1)
- PRL (prolactin)
- NPY (neuropeptide Y)
- GSK3B (glycogen synthase kinase 3 beta)
- TNF (tumor necrosis factor)
- GRIK5 (glutamate ionotropic receptor kainate type subunit 5)
- BCL2 (BCL2 apoptosis regulator)
- GRIN2A (glutamate ionotropic receptor NMDA type subunit 2A)
- FOSB (FosB proto-oncogene, AP-1 transcription factor subunit)
- BDNF (brain derived neurotrophic factor)
- MAP2K2 (mitogen-activated protein kinase kinase 2)
- CRH (corticotropin releasing hormone)
- CAT (catalase)
- NUPR1 (nuclear protein 1, transcriptional regulator)
- BAX (BCL2 associated X, apoptosis regulator)
- GRIN2C (glutamate ionotropic receptor NMDA type subunit 2C)
- JUN (Jun proto-oncogene, AP-1 transcription factor subunit)
- GFAP (glial fibrillary acidic protein)
